Disease: Tessadori-Van Haaften neurodevelopmental syndrome 3
Species: Homo sapiens
Database: GenCC gene-disease validity submissions
Identifier: MONDO:0030993

Genes (1):
- H4C5 (H4 clustered histone 5): strong (autosomal dominant, Ambry Genetics); strong (autosomal dominant, ClinGen) PMID:14718166 PMID:16131487; strong (autosomal dominant, PanelApp Australia) PMID:35202563
